Organism: Homo sapiens
Source: Harmonizome dataset Klijn et al., Nat. Biotechnol., 2015 Cell Line Gene Expression Profiles
Set type: cell line
Association: gene-cell line associations by differential expression of gene across cell lines
Measurement: gene expression by RNA-seq

High expression (1061):
DNAH6, MERTK, IL1RAP, AGA, GBA1, DUBR, TBC1D16, PCLO, PLEKHH1, RNASEK, SUMF2, MLANA, SLC31A1, TMEM67, UBB, SLC1A4, LOC100510710, SYNJ1, LRGUK, ZFYVE16, HPS5, TOMM7, SEPTIN4, SLC5A4, OPHN1,
VPS53, BTD, FAM86C1P, MRPL35, TBC1D7, P2RX4, ALMS1P1, NHSL1-AS1, IFT81, RXYLT1, DYNC1LI2, ATOX1, ACSL3, GYG2, RNASEK-C17orf49, FABP5, GBA1LP, MPV17, LOC100130357, DAB2, MGAT5B, FAM167B, PIR-FIGF, BUD23, C9orf85,
MIR632, VGF, TSGA13, ACAD10, TEKTIP1, FARP2, APC, TRIM45, GDPD1, PIR, SEPTIN9, PCGF1, GRAMD4, USP27X, AMZ2P1, SRRD, CBX8, TUBB4A, CDK5RAP2, PRICKLE3, MAFF, HSD17B14, NNT-AS1, SH3PXD2B, SSH1,
PTRH2, NUP210L, VTI1A, EIF4A3, MED9, THEM4, SLC23A2, PACSIN2, RAB5B, SLC35B4, CFAP61, WIPI1, MT-ATP8, LRPAP1, USP32, TMEM229B, TMEM268, NAGLU, HUS1, NHSL1, MIR4639, LINC01588, SDCBP, TMEM192, TECPR2,
BIN3, STOM, NCKAP5L, ATP6V1C1, PRKAR1A, ZFYVE26, SAMM50, SLC16A6, HEXB, SLC35F6, LOC100130157, TIGAR, FPGT-TNNI3K, GNPTAB, SNX1, WARS1, UBE2F-SCLY, RIMOC1, CKMT2-AS1, TPP1, PARN, RPL38, TBC1D20, STX8, CINP,
RAP2B, LONP2, HPS4, MITF, PROS1, TMEM117, GRAMD1B, EMILIN2, ZNF697, TTYH3, MIR3652, PLEKHH2, OTUD7B, MT-ATP6, TCEAL4, NAPEPLD, MYLIP, CA14, SLC27A3, HLA-F-AS1, PMEL, ATP6V1H, PLD1, R3HCC1L, DHFR2,
LAMTOR5, CRELD1, TDRD7, METTL23, HADHA, HACL1, COX7A2L, SLC26A2, UBAP1L, MIR658, FBXO32, LYSET, PIGH, RNF20, TSPAN10, ATRAID, RASSF3, BCL2L13, GOLGA4, GDF11, CTNNB1, ANKRD28, CD160, TESK2, TBCA,
ABCA5, CCDC88A, ST7, FMN1, PIKFYVE, MDH1, DZIP1L, RGS20, ERP29, C5orf22, CCDC121, TNRC6B, G3BP2, TIMMDC1, SLC26A4, KLF9, RETSAT, CIT, THADA, LINC00963, SKIC8, PLEKHA5, SLC25A13, MIR3655, IVNS1ABP,
TRIB2, LPAR6, LONRF1, MIR635, LOC728715, CHST6, ENTPD6, SNHG16, UQCRB, GTF2H2C, MFSD12, CAPN3, CHD1, BTN3A2, HADHB, NR4A3, NT5DC3, VMP1, IMMP2L, RAB1A, SPCS1, GPAT4, ZFYVE1, WBP2, TDRD3,
MTIF2, CLDN12, BPHL, ST7-OT3, CLCN7, HMG20B, MREG, POMP, METTL9, GLMP, CDK2, MIMS1, GALNT2, PMS2P1, BEST1, ZCCHC9, SNX10, WDPCP, GPM6B, NFKBIZ, USP27X-DT, C12orf60, BCDIN3D-AS1, ABCD1, CHMP1B,
RN7SL1, UBE2F, S100A1, ZNF638, ZNF638-IT1, USP36, CD63, CDC16, RNF125, TYRO3, WASL, SLC39A6, ZNF114, STX7, CRIPT, CTSL, DYNC2LI1, ATM, M6PR, ZC3H13, IGSF8, TIMM50, QDPR, SF3B6, ERP44, RN7SK,
PIGF, INPP5F, SLC19A2, TTYH2, CEMIP2, MFAP3L, EMC2, CEACAM1, IFT172, FAM222B, TNFRSF19, CPEB2, RAB38, ASAH1, ITGA7, IL12RB2, SOCS3, KCNJ13, ZNF106, DSTYK, MBTPS2, TNFRSF14, BAHCC1, SEMA4F, SLC18B1,
MIR639, MIR3614, CCNH, PEPD, E2F3, SACM1L, MGC16275, MTX1, MTURN, SH3BP5, MAD2L1BP, PLB1, LINC00987, WDR31, CREM, RNF14, MIA-RAB4B, ZNF79, CABLES1, HS1BP3, CLCN5, SLC24A5, ITPKB, TMC6, MYO10,
IMMT, H4C16, LLPH, CERK, NUP50-DT, FAM161A, USP54, CYP4V2, PLSCR1, SLC44A1, CRYL1, NAGA, RPPH1, GPR137B, PLBD2, ANKS1B, CCDC71L, JMJD6, LDLRAD3, ZNF622, BCAP29, FAXC, HHAT, TAX1BP1, SLC37A3,
TSLIG3A, SSR1, GLA, MKLN1-AS, LGALS3BP, TTC21B, TMEM230, SYP, SNX9, ANKRD6, TPT1-AS1, NARS2, SNX30, SLC2A13, BACE2, PDK3, SCARB1, PITPNB, GMPR, ATP1A1-AS1, LOC100505870, RPL6, NPC2, LOC100287944, BBX,
TNFAIP3, LSM8, RNF13, SUCLG1, NEDD4L, BCYRN1, GNAL, CRELD2, CYB5D2, TIMP2, LAMP2, PAM, ITPRIP, CNPY2, WDFY1, CTSA, LGALS3, GPNMB, WDR25, CDC26, ATP6V1G1, OSTM1, RHOQ, ABCC4, DRC4,
CLN5, SMIM30, RNMT, MRPS25, SASH1, RNFT1, FITM2, EMC3, TRIM62, RMRP, TYW5, ARMCX3-AS1, PMS2, RNF144A, CYCS, NEU3, IL6R, RRAGD, DHX40, VPS18, NAV2, SLC38A10, NARS1, CLYBL, MOB1B,
PSPH, GAA, UBL3, PRKD3, TGFBR1, OXLD1, TFAP2A, CTHRC1, LOC100506713, LOC100128077, BFAR, RBM48, GSTO1, ZDHHC11B, MORF4L2-AS1, KAT2B, RNF157, TMED10, DLL3, RAB27A, FOXN2, STKLD1, BABAM2-AS1, TTF2, RNF157-AS1,
NAP1L4, SMS, NSG1, TMED3, TWF1, CEBPZOS, ALAS1, HEY1, GM2A, SYNM, GDF15, ZBTB33, TMEM147, NIN, CHN2, BBS12, BAMBI, SIRPA, BTN2A2, MPLKIP, CEP63, TRAF3IP2, MT-ND5, ITGA9, RPL37,
EXOC2, TCTN3, ECM1, SMUG1, PSMG3-AS1, FRA10AC1, BCAN, HEXA-AS1, PAAF1, CEP85L, NEK9, REV3L, SLC35B2, RASD1, DERA, CYP27A1, RAB6B, NNT, PODXL2, FBXO7, RPS27L, ADIPOR1, TRPV2, ARMCX3, LOC100129931,
INPP4B, TMEM220, CCDC40, C2, C12orf76, UBC, SCARNA2, GDPD5, MED15, NEDD9, COX7B, POLG2, JARID2, LOC100506469, LOC653739, RNF121, SWT1, ATG14, TGDS, PSMD4, SGK1, NAGK, MIR4737, CBX4, KIN,
HIBADH, DUSP10, CARD14, CEBPZ, ASIC1, POMK, ENKUR, UBOX5, BCAS3, GREB1, DDX1, PLOD3, NRBF2, MROH8, MELTF-AS1, GALNT11, ATP5PD, STXBP1, TSNAX-DISC1, GPHN, TBC1D14, C1orf56, FAAHP1, EFR3B, EEA1,
BOLA3, LOC646762, IGHMBP2, POLR3G, PSMB7, FAXDC2, TMEM266, RAB7A, H4C5, MIR3911, MELTF, OLFM2, YPEL2, NUDT9, KDM1B, PPFIA1, C17orf58, ST13, UQCRBP1, LINC00467, RAB17, PILRB, OSGEPL1, LOC100288842, ARMH4,
EDEM2, RBM28, BTBD8, BBS4, PAIP1, CYB5R2, GAB2, PARD6G, TMTC2, MKRN1, GNPTG, LOC145783, GAS2L3, ANAPC11, KIAA0319L, CHCHD6, NDUFA8, RRP7A, DPH6, RNF185, CREBRF, EML2, DHRS4-AS1, PLXNC1, SLC37A2,
TRIM32, DEMA1, FADD, CCDC136, VKORC1, TATDN3, SRP14, CFL1P1, FASTKD4, PCTP, HFE, ESF1, ANK2, PTTG1IP, UGCG, GPR19, FAM86DP, SLC71A2, MORN1, TXNDC12, OSBPL1A, MRPS28, MYO9B, SWAP70, OSGIN1,
PDCD7, FAHD1, CERT1, TMEM214, RPS16, GGCX, NDUFAF7, CBY1, CETN3, SHTN1, PYGB, HNRNPH2, MT-ND4L, FXR1, PBXIP1, SERPINF1, ADAM11, MTRNR2L8, RNF19A, CREBL2, UNK, GOLGA1, ATP5MJ, UBAC2-AS1, SNHG5,
PIK3R1, GNS, MT-TP, IER5, CTTN, CD302, PIP4P2, MRPL21, ZFAND5, ABHD17B, MICOS10-NBL1, TANGO2, MIR4263, TEKT4P2, PDZD11, POLR2F, MPHOSPH8, FAHD2A, NUCB1, AFMID, ST6GALNAC2, LINC01278, ZNF449, SPR, RBM43,
SIRT4, HYCC1, PAG1, PEX11B, TAF1C, MESD, RPL36A-HNRNPH2, LAMP1, SPRED1, RPGR, SLC4A1AP, MECP2, CD83, CDK5R1, IGBP1, NPAS2, ATP1A1, DYNLT3, NR4A1, RFLNB, ATAD1, PYCARD-AS1, THEMIS2, ESCO1, KREMEN1,
PREP, BBC3, VPS33B, SORBS1, SNHG6, FYCO1, PTP4A1, CDS2, OMA1, SEMA6A, SLC35E3, FAM91A1, MYO5A, BTN3A1, BBS9, MT-TL2, GLUD2, N4BP2L2, ERLEC1, ARSG, GOLGA7B, PARP8, PNPLA3, TAMALIN, SHC4,
ARHGEF26, HTATSF1P2, SEM1, SCLY, COMMD1, ATRN, LDB3, FAM168A, KICS2, PPP1R27, INVS, LYST, TPMT, EMP3, ZMAT3, LINC00482, ST3GAL4, DHRS12, UQCR10, NBL1, CCDC30, TRNT1, TNFSF13B, TSNAX, SPRY2,
ZNF704, FNDC3A, EMC7, SNORD15A, ATP5PF, LMF1, SDC3, MOCOS, LOC100289511, NSRP1, NEU1, DVL2, PPM1H, IRS2, CC2D2A, SCPEP1, FRG1, YARS1, LOC100294362, TCEAL8, RAB11FIP4, TCFL5, DIP2B, SLC26A11, MIPEP,
XYLB, ETV5, NADSYN1, SRFBP1, DPH5, H2AJ, AMZ2, FGD4, ATP6V1F, JAZF1, LAMTOR1, MEGF9, BBS5, ZNF394, BCAP31, LOC642236, THOC5, XRRA1, EIF4B, ABHD14A, ARPC1B, FNBP1L, ATP6V1E1, GSTZ1, PRP4K,
TSG101, ENOX2, AP1S2, SLC67A1, IRF2, RPTOR, SPCS2P4, RDH12, ANXA5, ARHGAP5-AS1, SPRY1, ALAD, MIMS2, SEC22B, AGAP3, FASTKD2, SRPK2, BOD1L1, TYW2, WDR91, THNSL1, ZNF396, SLC17A7, BECN1, LOC100507547,
CHPT1, MRPS33, C21orf91, DUSP19, FBXO11, PEMT, FAM234B, AHCYL1, EHHADH, DPH3, PFKM, UGGT2, MIR611, SNPH, ATP6V0A1, SLC66A3, PAQR8, TAB3, CITED1, RNA28S5, GPATCH11, CIAO2A, DHX33, RETREG1, SECISBP2L,
MT-TS2, SPSB1, SMPDL3A, NLK, HBP1, RAB13, ETV4, SLC25A4, APOE, TNC, MCAM, SEC14L1, COLGALT2, GSN, LOC100508329, RSPH9, ARMCX6, TECPR1, GNA13, SYNGR1, INPP5B, ANKRD54, MSRB2, LTAP1, ZNRF2P2,
POLR3GL, SLIRP-OT1, CTSZ, GNPDA1, STAG3L4, SFT2D2, LYSMD1, NUDT12, GEMIN6, FOS, CYTH3, LPGAT1, EIF3D, KAZN, SLC39A11, PKD1L1, AGGF1, KGD4, MRPL44, ST7-AS2, RPUSD3, IFI35, MYDGF, PARVB, ZKSCAN1,
TMCC2, TOM1, UTP15, VPS72, ETV3, SGSH, TRIM6-TRIM34, HTRA2, HSPA6, SH3BP4, SETDB2, SUGCT, SUPT7L, SEPTIN3, ANKRD44, SRRM3, UMAD1, TIMM10B, PDZD4, HIP1, DHRS4, FRG1BP, RIPK1, PPIB, MAFG,
BLOC1S1, TMED4, COX6B1, GPS1, PIK3CB, CTBS, PRKCH, CILK1, CRTAP, FANCL, SURF1, TRAK2, CNPY4, GTPBP10, TMEM150C, DIRAS1, SLC16A4, CHAMP1, C2orf76, TM2D1, CARS1, NRSN2-AS1, RFTN2, NDUFB4, BPTF,
HDDC2, SLC15A4, EPS15, ISCA1, COX6C, FAM53B, URAHP, ABHD6, CNPY3, HEATR5B, LOC100287049, PRR14L, SLC39A1, ZNF326, LINC01816, TMEM101, DNAJC14, ACP5, TMEM168, B3GNT7, MTFMT, CLCN3, SDHC, GPR161, MXI1,
GRB10, CCDC43, PYCARD, PLEKHB1, PLEKHA8, GXYLT2, SLC11A2, DECR1, DNASE2, HEATR6, AHCYL2, MRPL24, MOAP1, ZNF706, C9orf78, UBE2Q1, SDF2, MORF4L1, TTC41P, SNX25, GGA1, TRAPPC11, H2BC21, POLR2K, EEIG1,
KIAA1549L, FKBP15, KLHL24, FDXR, SMG8, ADGRA3, USP48, C22orf23, ULK4, NDUFB3, PPM1F, NUP50, PLEKHO2, KCNAB2, PTPRA, CYTH1, ARNT2, NSA2, ABHD14A-ACY1, ITPA, KIF16B, MRPS21, FASTKD5, KRTCAP2, YPEL5,
FKBP1B, SRP14-DT, RN7SL2, FARP1, YIPF4, ARHGDIA, P4HB, SNX27, ZSCAN21, BCL2A1, MICOS10, SRGAP2B, MIR4709, LOC646471, LRP4, ATP6AP2, FKBP14, HSPA4, NDUFB8, ZNF277, MIR4647, CPOX, MOK, DYDC2, MPPE1,
LOC100289097, MAP3K1, SELENON, LINC00673, SPRYD4, SRGAP1, EPHA4, SLC8A2, RCBTB1, CD59

Low expression (534):
TRA2A BGLAP ZNF48 FERMT3 MUS81 ACTR1B CARNS1 FAM89B SAC3D1 SLC27A5 RPS6KB2 CATSPER3 DCAF15 CDK2AP2 NACA2 C9orf72 PRR14 GDPD3 ADPRS SNORD35A ZNF117 AGER CHIC2 FLRT1 GRAMD2A
AKR7L RAD9A ZGLP1 CAAP1 FIBP PLXNA3 MORC2 PODNL1 MXD3 ABHD16B TRMT112 BAD ZFAND2B SNORD14A DHRS1 COL4A3 MRPL49 SNORD38B KDM2A GRK6 NAAA TBC1D10B TRIM4 TSNAXIP1 MCM2
SPATA1 PUSL1 PEF1 KEAP1 OSGEP MTA2 RBM22 SNORD50B PPP2R2D ERN2 BABAM1 LOC100506136 ODAD3 NAALADL1 DXO DQX1 ROM1 TMEM38A WDR81 RBM4B LOC124685 TRIM52-AS1 CEP43 ATXN7L2 SNORD59A
RABEP2 SAXO4 UQCC3 WIZ CDC34 ZNF75D NDUFS8 MARK2 SUMO3 TCF3 C2orf15 ZNF865 YWHAH-AS1 PWWP2A ZSCAN12P1 RNASEH2C SERP1 SCG5 CFAP210 RCE1 SPATA33 CNNM3-DT PLAA METTL26 NOXO1
NRF1 DDA1 ITGA2B TNXB MCU SLC29A1 LOC100289092 THAP12 DNM2 CFAP119 CNNM4 MIR4691 LOC100132731 ACAT2 MRPL11 ELAVL1 SNORD88C FANCG RRP36 TIMM29 SMPD4 ASF1B TMEM223 NFATC2IP FBXL6
PPP1CA CCDC87 CDCA5 ATP5IF1 GMEB2 SYNE4 VWA7 PLK1 STX10 MIR3620 DNAJC9 DNASE1 SNX15 STX5 H2AX ZNF35 IRF3 RASSF7 MED25 GPR35 ACSBG2 CARHSP1 SNORA1 FBXW9 RNF26
LOC100129781 LOC100129924 DPP3 CCDC148 LTBP3 RELA IFT46 AVIL CNOT8 CCNF ZNHIT2 NDRG4 CDC20 PPP6R3 CDCA8 TMSB4X CDK1 SNORA3B AKAP8 RUFY1 MYLK2 MAPK8 HSH2D ZBTB2 NCOA5
DONSON LOC100506730 POLA2 MIR324 MED26 ZNF592 PI4K2B ZNF598 GADD45GIP1 LOC100130548 MCMBP TRIR NFATC3 MIR1909 LOC100130987 UPF1 MSLN HINT2 MIR1306 MIR4746 LRRC42 GFER SSRP1 C15orf62 MIR3682
MIR4751 MAPK14 CRACR2B REM2 ARMC6 ZNF653 SLC2A1 TIGD3 PRELID1 MIR1227 GDF9 HDGF PNPLA2 SP3 SNORD12 P4HTM NOS3 LAG3 FAM110A KIF22 PGP PROSER3 STIL KIF4B SMARCA4
NABP2 ERMAP GRIN3B CSNK1G2 KLHL26 SAPCD2 MIR4745 TMEM151B AKR7A3 GPR137 MIR4315-1 UHRF1 STK38 EMD SNORD69 VPS51 TRIM8 REC8 OIP5 CAPN15 USP37 SRSF2 UBE2I CLSTN3 SPACDR
CYSRT1 SPOPL MAP2K1 OVOL3 NXT1 SORBS3 PRDX2 MELK MPIG6B CCAR2 CCDC81 SLC2A4RG PPP1R14B DCK MTHFD2L PPP1R16A GNMT DNA2 ERV3-1 GTPBP6 METTL17 MYBL2 UPK3BL1 LOC100130428 ABCA17P
MIEF2 MAD2L1 SPDYE1 LRR1 ELAPOR1 SAMD10 CFAP57 RAD54L MCUB CAMK2G RSPRY1 ZNF833P MRPS34 E2F8 DR1 CD72 LRRC8E E2F1 ZNF496 RABL2A DDX49 PGD MYO1H LOC100134822 STAG1
FZR1 JPT2 CTBP1-DT SLC49A3 GCHFR PRKD2 PPP4R1 MED19 RAVER1 SNORA25 SCYL1 SNAP47 PLP2 RNASEH2A SPTBN5 BARD1 ZNF180 CCNA2 MIR3610 SETD6 DPF2 MAML1 LIN9 TAF5 SEPHS1
LOC100128908 NARF-IT1 MCRS1 ARL6IP6 PIM1 HDAC7 TUBA8 SPINDOC ABCA12 RRM1 LINC01963 MAPK9 BRCC3 DNAI4 CLTB TRPT1 MIR1304 NPFF CPT1A TMEM45B USP1 PAGR1 CATSPERH C12orf75 HDAC3
TSR3 PXMP2 C2CD2 JUND SNORD27 ZMYND10 RPL23A SOX15 IZUMO4 EMC8 GTF2H4 INTS5 PRRT2 ZNF511 ARTN UBE2MP1 CTXN1 HACD2 SAP130 SLC2A1-DT DMAP1 CNNM3 CKAP2L C11ORF48 DDAH2
PRDM10 MIR548AA1 WDR62 STPG4 CMBL DCLRE1A SPEF1 BRPF3 ZNF488 RBM4 EDC4 ZWINT PTBP1 PITHD1 EXOC6 SNORD6 LASP1 DYNLT2B SYNGR3 MIR636 DYNLT2 WHR1 ZNF524 KLC2 ATAD3C
R3HDM1 PCBD2 PLK4 B9D2 BCAT2 TRIM27 LOC440300 LRRC37A3 ALDH16A1 TGM1 AVEN SGMS1 ELL ZNF276 PAPLN GRK2 CATSPERE COPS4 TOP6BL NUAK2 HNRNPC CFL1 DPH6-DT SNORD4A CAMK1D
MEX3D HNRNPUL1 CFAP410 DRAP1 CHRNA10 SAP25 SH3GLB1 C21orf58 FBXL12 GOLGA2P7 PROB1 PRSS27 DYNC2I2 PRC1-AS1 CPSF7 NUDT21 USE1 SNORD14D SNORA70 CENPT KIF17 RECQL4 DDX11-AS1 MNMIP1 ESPL1
USP38 FANCA CGAS SYNPO MED16 RAB26 CDH24 KRT10 CRLF1 TTC7A SNORD29 VKORC1L1 RRM2 PLEKHJ1 AQP1 IRAK1 ZNRD2 POGLUT2 BCLAF1 POLR2J2 IL20RB EHD1 CDT1 KMT5A TDP1
PAK6 PRPF19 PPA1 KIFC1 GNB1L DGCR8 MFAP4 RAB1B HINFP CATIP CCNI2 SLC4A8 LOC100131132 SCARNA13 ANTKMT TESK1 NXF1 THAP11 TMEM42 LRRC56 DGKZ LOC100128416 SPDL1 EPC1 SSBP4
MVD CXCR5 TMEM25 TAS2R20 SLC5A10 LOC100287329 ATF5 PHAF1 KIF11 OSBPL7 CDC42EP2 SHISAL2B PIN4P1 SLC10A3 FOXP4 UBE2J2 SNORA26 LOC100507217 ZNF142 MYL6 LARP1B TRAPPC6B SON PSMD8 ZNF580
TUBGCP2 SLC38A1 COP1 PRDM11 RPGRIP1L SF1 INSRR TSSK2 GSPT1

Gene list: SK-MEL-5
Human caucasian skin melanoma cell line; established from a 24 year old Caucasian female. Derived from: axillary node. (BRENDA Tissue and Enzyme Source Ontology, BTO_0002134)
